GO term: apical pole of neuron
Species: Rattus norvegicus
Database: Gene Ontology annotations
Description: Portion of a neuron cell soma closest to the point where the apical dendrite emerges.
Identifier: GO:0044225
Parent terms: is a cell pole; part of neuronal cell body
Aspect: cellular component
Evidence codes: ISO sequence orthology

Genes annotated directly (1):
- Slc3a2 (solute carrier family 3 member 2): located in, ISO
